Organism: Homo sapiens
Source: DisGeNET, curated associations
Class: Disease or Syndrome

Associated genes (8):
- DMD (dystrophin): score 0.50; CTD; 4 papers
- FKTN (fukutin): score 0.50; CTD; 1 papers
- LAMA2 (laminin subunit alpha 2): score 0.50; CTD; 2 papers
- COL6A1 (collagen type VI alpha 1 chain): score 0.48; CTD; 1 papers
- SELENON (selenoprotein N): score 0.48; CTD; 1 papers
- PRIMA1 (proline rich membrane anchor 1): score 0.31; CTD; 1 papers
- ACHE (acetylcholinesterase (Yt blood group)): score 0.30; CTD; 1 papers
- BCHE (butyrylcholinesterase): score 0.30; CTD; 1 papers

Disease: Muscular Dystrophy
UMLS: C0026850
